Organism: Mus musculus
Source: Mouse Genome Informatics, Mammalian Phenotype annotations of single-gene genotypes

Genes whose perturbation gives this phenotype (2):
- Dnah1 (dynein, axonemal, heavy chain 1): Dnah1<ferf1>/Dnah1<ferf1> PMID:30734403
- Pcsk4 (proprotein convertase subtilisin/kexin type 4): Pcsk4<tm1Mbi>/Pcsk4<tm1Mbi> PMID:16371590

Further genes annotated to more specific terms (43):
Pfn4 Pfn3 Mtmr14 Garin1b Prnp Ccdc87 Reep6 Iqcf1 Nectin2 Taldo1 Eqtn Iftap Glrb Cplx1 Spem2 Zdhhc19 Oaz3 Odf1 Tas1r1 Fer1l5 Atp8b3 Prss21 Crisp4 Tmprss12 Kcnu1
Cylc1 Plcd4 Crisp2 Lcn8 Prnd Cst8 Fyn Hadh Smcp 4930590J08Rik Slc26a8 Glipr1l1 Arrdc5 Emc10 Adcy3 Glra1 Kpna4 B4galt1

Phenotype: abnormal acrosome reaction
anomaly in the discharge, by sperm, of a single, anterior secretory granule following the sperm's attachment to the zona pellucida of the oocyte; the process begins with the fusion of the outer acrosomal membrane with the sperm plasma membrane and ends with the exocytosis of the acrosomal contents into the zona pellucida
Identifier: MP:0013287
Parent terms: is a abnormal sperm physiology; is a abnormal fertilization
Child terms with annotated genes: impaired acrosome reaction (39); premature acrosome reaction (4)
